Transcription factor: EBF3 (EBF transcription factor 3)
Species: Homo sapiens
Database: ChEA3 tissue library, circulatory
Content: genes co-expressed with the factor in samples of this tissue

Co-expressed genes (300):
LHFPL6, ADD3, PRRX1, LGR4, CYBRD1, MDFIC, ABCA9, YAP1, EPS8, APPL2, PDGFRA, LPAR1, C3, MAML2, PPP3CB, EPB41L2, CCDC80, C1S, DDR2, ABCA8, NIPAL2, TEAD1, PRKG1, ARNT, DTWD1,
DENND2B, SNAI2, FAM8A1, BMPR1A, BICC1, TMOD2, MAPK10, SOCS5, IL1R1, BEND6, MAN1A1, PBX1, IL17RD, IFT80, C1R, CLMP, FRMPD4, ANGPTL1, RAB11FIP2, RNASEL, NR3C1, LNPK, ANKRD13A, GRAMD2B, ZHX3,
STAMBPL1, FRS2, DPY19L3, PLAGL1, BMI1, NCOA2, COL4A4, EDNRA, MAP9, CDK14, LAMC1, CCDC39, AGTR1, SERPING1, GATA4, CLDN12, MAP4K3, GABRE, PYGO1, TCTN1, CREBL2, PROS1, SLCO3A1, TUBE1, AHR,
MYO1B, ZNF558, COL6A1, EBF1, RNASE4, OLFML3, TRIQK, SMIM14, CTBS, MBOAT2, ARNT2, LAMA2, ABCA6, OSMR, SSPN, B4GALT4, BNC2, ZNF25, BIVM, RMDN1, CLIP4, STS, TRIM2, HSPA12A, COL6A3,
DOCK11, PID1, SLC4A4, TTC3P1, FBXO25, COL6A2, NEK7, EPS15, PTCD2, BICRAL, AKT2, SPIN3, SLC16A2, COL1A2, SHOX2, ZDHHC17, UMAD1, OSBPL8, ITM2B, TXNDC15, SPRED2, DYRK2, EBF2, FBXO3, COL3A1,
MTND2P26, PURA, DCAF6, PRCD, NCOA3, PKD2, VWA8, MR1, CORO2B, MTX3, AP4E1, NPR3, BOC, TMEM47, IGIP, KCNJ8, GLIS3, LRRC17, NT5C2, CYP4V2, ELOVL2, GXYLT2, CFB, ZCCHC24, UST,
ECM1, ZHX1, CEBPD, ALDH1L2, HDHD2, FBXO9, VLDLR, DAAM1, SVEP1, MFAP5, CRMP1, GREM1, LGALS3BP, FSTL1, IRS1, DEPTOR, ADH1C, RSPH3, CCDC89, VGLL3, PKDCC, MAPDA, ZNF334, NFIX, TSHZ3,
GSTM2, ADAMTS2, AMMECR1, COL4A3, NR1D2, CATSPERT, SGPP1, EHBP1, VSTM4, UGGT2, TBX18, SERPINF1, DSEL, SGCE, ASPH, NFE2, CXCL12, PPM1A, RAB23, GPR135, TPTEP1, IL6ST, FKTN, STEAP2, EVC,
CFH, RP11-397J20.1, CEMIP, SH2D4A, PLEKHA2, FAM120C, FER, CALD1, TRAK2, ZFHX4, CCDC91, CRABP2, DNAI3, RNF170, WDFY2, PER3, FUT8, NHS, DACT3, ADAMTS3, KANK2, SAMTOR, LRRN3, TUSC3, PCYOX1,
FKBP9, FGF7, HEPH, CARMIL1, STAM2, POM121L9P, C1orf198, TMEM106B, SSC5D, MUSK, RP11-48O20.5, SETD7, C1GALT1, TIAM1, ELMOD2, HFE, TRIB2, SPIDR, TSNAX, CCBE1, IGFBP6, TEAD3, PTPRQ, MACROH2A2, ZBTB41,
HS2ST1, WDR5B, STXBP5, FBN1, ADAMTS5, CAMK2D, PSD3, FAS, ACAP2, ARHGAP42, SFRP1, RECK, EFHC1, TNXB, PRRT4, PCBP3, ATP13A3, SLC2A13, CTB-16J4.1, ALDH3B1, L3HYPDH, CPED1, SEC22B, SLC39A6, NDFIP1,
NDRG1, BAG2, BCKDHB, ENOX1, FOXO3, PCOLCE, RUFY3, TPBG, PTGIS, GAS1, RAB31, FNDC5, HDDC2, CHIC1, ADAMTS1, URI1, NEK1, DTWD2, MXI1, PXK, TRPC1, SCARA5, PDE5A, AP3S2, SCRN3
